Organism: Rattus norvegicus
Source: Rat Genome Database disease ontology annotations
Evidence codes: ISO sequence orthology

Genes annotated directly (1):
- Slc25a4 (solute carrier family 25 member 4): ISO from CTD; ISO from OMIM; ISO from ClinVar PMID:23401503

Disease: autosomal dominant progressive external ophthalmoplegia with mitochondrial DNA deletions 2
A chronic progressive external ophthalmoplegia that has material basis in heterozygous mutation in the SLC25A4 gene on chromosome 4q35.1.
Identifier: DOID:0111517
Synonyms: PEOA2; progressive external ophthalmoplegia, autosomal dominant 2
Parent terms: is a autosomal dominant disease; is a chronic progressive external ophthalmoplegia
